MAPK3 (mitogen-activated protein kinase 3)
Homo sapiens, KEA3, PhosphoNetworks.rawKSI library

Content: substrates found on protein microarrays (PhosphoNetworks)

Substrates (64):
ZNF223 ABI2 FOXN3 PRKACB EIF4B CD99L2 ZHX1 ERCC6L PUM1 PBX2 RFC4 CCM2 XRCC4 NFATC4 CAMKK1 ACTL6B ASAP3 FRK TRIM28 TMIGD2 POP7 NOL7 BCL3 DHX29 PTBP1
CSNK1G2 MDFI NEUROD1 HIRIP3 WDR45B FIP1L1 DGCR8 CDK2AP1 MBNL3 MLX CDC25A MAPK8 FGR SFMBT1 GPBP1L1 RSBN1 MXD1 ECSIT CDK9 MT-CO1 ALDOC BMX ZNF221 ANKS1A STRBP
CRY1 LUZP1 SSBP3 ERAL1 IARS2 PINX1 FAM110D MYRF CSRP3 EXOSC7 MAGEA9 HLCS RBM17 PLCD4
